Relations of Homo sapiens RAB41 in curated interaction databases, through Pathway Commons

RAB41 interacts with FEM1B (IntAct/BioGRID) [PMID 28514442, 33961781]; HSPB1 (BioGRID) [PMID 25277244]; MEOX2 (BioGRID) [PMID 32296183]; PLEKHF2 (IntAct) [PMID 32296183]; PPP5C (IntAct/BioGRID) [PMID 28514442, 33961781]; RAB6B (IntAct/BioGRID) [PMID 28514442, 33961781]; REL (IntAct/BioGRID) [PMID 25416956]; TCF4 (IntAct/BioGRID) [PMID 25416956].